Bos grunniens x Bos taurus: curated Gene Ontology annotations
Source: UniProt-GOA
Evidence codes: ISS sequence or structural similarity

cytoplasm (cellular component, GO:0005737)
- A0A088Q0F1 (Histidine kinase/HSP90-like ATPase domain-containing protein): located in, ISS

nucleus (cellular component, GO:0005634)
- A0A088Q0F1: located in, ISS

response to antibiotic (biological process, GO:0046677)
- A0A088Q0F1: involved in, ISS

response to cold (biological process, GO:0009409)
- A0A088Q0F1: involved in, ISS

response to heat (biological process, GO:0009408)
- A0A088Q0F1: involved in, ISS
